RNA binding
Danio rerio, Gene Ontology annotations

Binding to an RNA molecule or a portion thereof.

Identifier: GO:0003723
Parent terms: is a nucleic acid binding
Child terms with annotated genes: tRNA binding (28); RNA cap binding (10); G-quadruplex RNA binding (2); double-stranded RNA binding (26); single-stranded RNA binding (26); mRNA binding (176); 7S RNA binding (2); snRNA binding (19); rRNA binding (15); snoRNA binding (10); ribonuclease P RNA binding (2); RNA stem-loop binding (2); pre-mRNA binding (15); regulatory RNA binding (15); telomerase RNA binding (5); primary miRNA binding (1); pre-miRNA binding (3)
Aspect: molecular function
Evidence codes: IBA biological aspect of ancestor; IC inferred by curator; IDA direct assay; IEA electronic annotation; IGI genetic interaction; IPI physical interaction; ISS sequence or structural similarity; TAS traceable author statement

Genes annotated directly (24):
- adarb1a (adenosine deaminase RNA specific B1a): enables, IEA; ISS PMID:12459255
- cnbpa (CCHC-type zinc finger, nucleic acid binding protein a): enables, IDA PMID:15276211
- cpeb1b (cytoplasmic polyadenylation element binding protein 1b): enables, IPI with mos (has input mos) PMID:20103830; IEA
- cwc15 (CWC15 spliceosome associated protein): enables, ISS; IBA
- cwc22 (CWC22 spliceosome associated protein): enables, IEA; ISS; IBA
- dazl (deleted in azoospermia like): enables, IDA PMID:12296827; IEA
- dnd1 (DND microRNA-mediated repression inhibitor 1): enables, IPI with zeb1b (has input zeb1b) PMID:22705393; IPI with mylka (has input mylka) PMID:22705393; IEA
- eif3d (eukaryotic translation initiation factor 3, subunit D): enables, ISS; IEA
- elavl4 (ELAV like RNA binding protein 4): enables, TAS (occurs in axon; has input gap43) PMID:29061699; IEA
- khdc4 (KH domain containing 4, pre-mRNA splicing factor): enables, IEA; ISS; IBA
- lsm3 (LSM3 homolog, U6 small nuclear RNA and mRNA degradation associated): contributes to, IBA | enables, IEA
- lsm7 (LSM7 homolog, U6 small nuclear RNA and mRNA degradation associated): contributes to, IBA | enables, IEA
- parn (poly(A)-specific ribonuclease (deadenylation nuclease)): enables, IEA; ISS; IBA
- rbfox1l (RNA binding fox-1 homolog 1, like): enables, IDA PMID:12574126; IGI with ZFIN:ZDB-MRPHLNO-111207-1 PMID:21925157; IEA
- rbm19 (RNA binding motif protein 19): enables, IEA; IBA; ISS PMID:12874115
- rbm24a (RNA binding motif protein 24a): enables, IDA PMID:32170011; IEA
- rbm7 (RNA binding motif protein 7): enables, IEA; ISS
- rbmx (RNA binding motif protein X-linked): enables, IEA; ISS
- rnasel3 (ribonuclease like 3): enables, IC PMID:17347156
- rtraf (RNA transcription, translation and transport factor): enables, ISS; IBA
- snrpg (small nuclear ribonucleoprotein polypeptide G): contributes to, IBA | enables, IEA
- stau1 (staufen double-stranded RNA binding protein 1): enables, IPI with nanos3 (has input nanos3) PMID:16513105; IEA
- tut1 (terminal uridylyl transferase 1, U6 snRNA-specific): enables, IEA; ISS
- ybx1 (Y box binding protein 1): enables, IPI with ndr1 (has input ndr1) PMID:24040511; IPI with lft1 (has input lft1) PMID:29059375; IPI with lft2 (has input lft2) PMID:29059375

Genes annotated directly: enables, IEA (321):
a1cf, adad1, adad2, adar, adarb1b, adarb2, ago1, ago2, ago3a, ago3b, aimp1b, akap1a, akap1b, alkbh8, ankhd1, atxn2, atxn2l, auh, bicc1a, bicc2, casc3, celf1, celf2, celf3a, celf3b,
celf4, celf5a, celf6, cherp, cirbpb, cnot4a, cpeb2, cpeb3, cpeb4a, cpeb4b, cpsf6, cstf2, ctif, dazap1, ddx10, ddx21, ddx24, ddx31, ddx43, ddx52, ddx55, dgcr8, dhx30, dimt1l, dis3,
dis3l, dis3l2, dkc1, dnajc17, dus2, echdc2, edc3, eif1ad, eif3a, eif3ba, eif3c, eif3g, eif3k, eif4e1b, eif4e1c, eif4e2, eif4e2rs1, eif4e3, eif4ea, eif4g1a, eif4g1b, eif4g2b, eif4g3a, eif4g3b, eif5a,
eif5a2, elavl1a, elavl1b, elavl2, elavl3, enox1, enox2, eral1, esrp1, esrp2, ewsr1b, exosc1, fubp1, fubp3, fxr1, g3bp1, g3bp2b, gpbp1l1, hbp1, hdlbpa, hdlbpb, helz2a, helz2b, helz2c, hnrnpa0a,
hnrnpa1a, hnrnpa1b, hnrnpa3, hnrnpca, hnrnpcb, hnrnpdl, hnrnpk, hnrnpm, hnrpkl, igf2bp1, igf2bp2a, igf2bp2b, igf2bp3, ighmbp2, imp3, kdm1a, khdrbs2, khdrbs3, khnyn, khsrp, krr1, larp1b, larp4aa, larp4ab, larp4b,
lsm12a, lsm12b, lsm14aa, lsm14ab, lsm14b, lsm8, matr3l1.1, matr3l1.2, mcm3ap, mcts1, mex3a, mex3c, mif4gda, mif4gdb, mrm1, mrm3a, mrm3b, mrpl24, msi1b, msi2a, msi2b, myef2, n4bp1, naa38, nanos1,
nanos2, nanos3, ncbp2, ncoa5, nhp2, nip7, nop2, nova2, nsun5, nsun6, nucleolin, nufip1, nxf1a, nxf1b, pabpc1a, pabpn1l, pan3, papola, parp10, parp14rs1, pcbp3, pcbp4, piwil1, piwil2, pno1,
poldip3, ppargc1a, ppargc1b, ppil4, pprc1, prpf8, ptbp1b, ptbp2a, ptbp2b, ptbp3, puf60a, puf60b, pum1, pum2, pum3, pus1, pus7l, pusl1, qki2, qkia, qkib, raver2, rbfox1, rbfox2, rbfox3a,
rbfox3b, rbm11, rbm14b, rbm15, rbm15b, rbm17, rbm20, rbm22, rbm24b, rbm25a, rbm25b, rbm26, rbm27, rbm4.1, rbm41, rbm42, rbm44, rbm45, rbm46, rbm47, rbm8a, rbms1a, rbms1b, rbms2a, rbms3,
rbmx2, rbpms, rbpms2a, rc3h1b, rc3h2, rdm1, rexo5, rnaset2, rnaset2l, rnpc3, rnps1, ro60, rpl8, rps18, rps4x, rpusd1, rpusd2, rpusd4, safb, samd4a, samd4b, sart3, scaf8, serbp1a, serbp1b,
setd1a, setd1ba, setd1bb, sf1, sf3a1, sf3b4, sfpq, sfswap, si:busm1-163l24.3, si:ch1073-335m2.2, si:ch211-271b14.1, si:ch73-190f9.4, si:dkey-33c12.4, si:dkey-93h22.8, skic2, slbp, slirp, sltm, snrnp35, snrpb2, snrpd2, snrpe, spen, srsf10a, srsf1a,
srsf1b, srsf3a, srsf3b, srsf6a, srsf7b, srsf9, ssb, strbp, syncripl, synj1, tarbp1, tardbpa, tdrkh, tep1, tfb1m, thumpd1, thumpd2, thumpd3, tial1, tnrc6c1, tnrc6c2, trmt1, trmt1l, trnau1apa, trnau1apb,
trnt1, trub2, u2af2a, u2af2b, ubr5, uhmk1, upf2, xpo5, yars2, ythdf2, zc3h4, zc3h6, zcrb1, zgc:110045, zgc:113516, zgc:123010, zgc:171310, znf106a, znf106b, znf638, zrsr2

Genes annotated directly: enables, IEA; IBA (50):
- atxn1b (ataxin 1b)
- atxn1l (ataxin 1 like)
- dicer1 (dicer 1, ribonuclease III)
- eif4ba (eukaryotic translation initiation factor 4Ba)
- eif4bb (eukaryotic translation initiation factor 4Bb)
- eif4h (eukaryotic translation initiation factor 4h)
- ewsr1a (EWS RNA binding protein 1a)
- exosc2 (exosome component 2)
- fus (FUS DNA/RNA binding protein)
- grsf1 (G-rich RNA sequence binding factor 1)
- hnrnph1l (heterogeneous nuclear ribonucleoprotein H1, like)
- hnrnph3 (heterogeneous nuclear ribonucleoprotein H3 (2H9))
- larp7 (La ribonucleoprotein 7, transcriptional regulator)
- lsm6 (LSM6 homolog, U6 small nuclear RNA and mRNA degradation associated)
- mov10a (Mov10 RNA helicase a)
- mov10b.1 (Mov10 RNA helicase b, tandem duplicate 1)
- mov10b.2 (Mov10 RNA helicase b, tandem duplicate 2)
- naf1 (nuclear assembly factor 1 homolog (S. cerevisiae))
- nifk (nucleolar protein interacting with the FHA domain of MKI67)
- nol8 (nucleolar protein 8)
- nom1 (nucleolar protein with MIF4G domain 1)
- nufip2 (nuclear FMR1 interacting protein 2)
- pcid2 (PCI domain containing 2)
- pspc1 (paraspeckle component 1)
- ralyla (RALY RNA binding protein like a)
- ralylb (RALY RNA binding protein like b)
- raver1 (ribonucleoprotein, PTB-binding 1)
- rbm10 (RNA binding motif protein 10)
- rbm12bb (RNA binding motif protein 12Bb)
- rbm18 (RNA binding motif protein 18)
- rbm33a (RNA binding motif protein 33a)
- rbm5 (RNA binding motif protein 5)
- rbm6 (RNA binding motif protein 6)
- rpl10a (ribosomal protein L10a)
- rpl19 (ribosomal protein L19)
- rsl1d1 (ribosomal L1 domain containing 1)
- scaf4a (SR-related CTD-associated factor 4a)
- scaf4b (SR-related CTD-associated factor 4b)
- smn1 (survival of motor neuron 1, telomeric)
- smndc1 (survival motor neuron domain containing 1)
- srek1 (splicing regulatory glutamine/lysine-rich protein 1)
- sugp1 (SURP and G patch domain containing 1)
- tsn (translin)
- u2surp (U2 snRNP-associated SURP domain containing)
- upf1 (UPF1 RNA helicase and ATPase)
- wdr75 (WD repeat domain 75)
- ythdc2 (YTH domain containing 2)
- zgc:103482 (zgc:103482)
- zgc:163098 (zgc:163098)
- zmp:0000000926 (zmp:0000000926)

Genes annotated directly: enables, IBA (53):
- znfx1 (zinc finger, NFX1-type containing 1)
- rpl13 (ribosomal protein L13)
- mbnl2 (muscleblind-like splicing regulator 2)
- prrc2a (proline-rich coiled-coil 2A)
- exosc5 (exosome component 5)
- mtres1 (mitochondrial transcription rescue factor 1)
- sona (SON DNA and RNA binding protein a)
- xrn2 (5'-3' exoribonuclease 2)
- srrt (serrate RNA effector molecule homolog (Arabidopsis))
- esf1 (ESF1 nucleolar pre-rRNA processing protein)
- ifit12 (interferon-induced protein with tetratricopeptide repeats 12)
- hnrnpua (heterogeneous nuclear ribonucleoprotein Ua)
- zcchc7 (zinc finger, CCHC domain containing 7)
- dhx15 (DEAH-box helicase 15)
- si:ch211-107m4.1 (si:ch211-107m4.1)
- dhx29 (DExH-box helicase 29)
- wrap53 (WD repeat containing, antisense to TP53)
- tdrd9 (tudor domain containing 9)
- snrnp200 (small nuclear ribonucleoprotein 200 (U5))
- npm1b (nucleophosmin 1b)
- gpatch1 (G-patch domain containing 1)
- eif3i (eukaryotic translation initiation factor 3, subunit I)
- ifit11 (interferon-induced protein with tetratricopeptide repeats 11)
- pym1 (PYM homolog 1, exon junction complex associated factor)
- prrc2b (proline-rich coiled-coil 2B)
- hars (histidyl-tRNA synthetase)
- tsr1 (TSR1 ribosome maturation factor)
- helz (helicase with zinc finger)
- brix1 (biogenesis of ribosomes BRX1)
- dhx32a (DEAH-box helicase 32a)
- dhx40 (DEAH-box helicase 40)
- fastkd1 (FASTK mitochondrial RNA regulator 1)
- rae1 (ribonucleic acid export 1)
- fastkd3 (FASTK mitochondrial RNA regulator 3)
- tdrd3 (tudor domain containing 3)
- c1d (C1D nuclear receptor corepressor)
- bms1 (BMS1 ribosome biogenesis factor)
- fastk (Fas activated serine/threonine kinase)
- dhx8 (DEAH-box helicase 8)
- fastkd4 (FASTK mitochondrial RNA regulator 4)
- fastkd2 (FASTK mitochondrial RNA regulator 2)
- xrn1 (5'-3' exoribonuclease 1)
- npm1a (nucleophosmin 1a)
- ifit15 (interferon-induced protein with tetratricopeptide repeats 15)
- zcchc17 (zinc finger, CCHC domain containing 17)
- hnrnpul1l (heterogeneous nuclear ribonucleoprotein U-like 1 like)
- rbm33b (RNA binding motif protein 33b)
- nup98 (nucleoporin 98 and 96 precursor)
- rpp25a (ribonuclease P/MRP subunit p25, a)
- rpp25b (ribonuclease P/MRP subunit p25, b)
- mbnl3 (muscleblind-like splicing regulator 3)
- npm2a (nucleophosmin/nucleoplasmin, 2a)
- exosc6 (exosome component 6)

Genes annotated directly: enables, IBA; IEA (4):
- dhx9 (DExH-box helicase 9)
- hnrnpub (heterogeneous nuclear ribonucleoprotein Ub)
- larp1 (La ribonucleoprotein 1, translational regulator)
- sonb (SON DNA and RNA binding protein b)

Genes annotated directly: enables, ISS (12):
endou, endou2, exd1, gpkow, lin28ab, mettl16, patl1, rnmt, rpf1, samhd1a, shfl, unc50

Further genes annotated to more specific terms (149):
actr8, angel2, aptx, arb2a, arglu1a, arglu1b, bop1, carhsp1, cavin1a, cluha, cluhb, cnbpb, coil, cryz, csdc2b, cstf3, ctu1, ctu2, dalrd3, dcps, ddx17, ddx39aa, ddx39b, ddx3xa, ddx3xb,
ddx5, ddx6, ddx61, dhx33, dhx36, ears2, eif2s3, eif4a3, elp5, exosc10, exosc9, farsa, fbxw11a, gar1, heatr1, hexim1, iars1, iars2, ilf2, ilf3b, ireb2, jmjd6, lactb2, lin28aa, lrpprc,
lsm11, luc7l, mepcea, mettl1, mettl14, mettl3, mrpl1, mrpl12, mrpl16, mrpl44, mrps18a, mrps7, mtrfr, ncbp3, nol12, nop10, nudt21, park7, pdcd11, pes1, pop5, prkra, prkrip1, prpf31, prpf39,
rpl23, rpl24, rpl35, rplp0, rpp38, rrp9, sars1, sb:cb81, sde2, secisbp2l, sepsecs, sf3b1, sf3b3, si:ch211-114c17.1, si:ch211-153b23.3, si:ch211-153b23.4, si:ch211-197h24.6, si:ch211-89o9.4, si:ch73-41e3.7, si:dkey-17o15.2, si:dkey-224k5.13, si:dkey-23a17.3, si:dkey-54i3.2, si:dkeyp-104f11.2, si:dkeyp-104f11.4,
sidt2, slc75a1, slu7, smg5, smg6, smg7, snrpa1, snrpc, spout1, srbd1, srp54, srp72, stau2, supt5h, supv3l1, tarbp2, tdrd1, tdrd7a, tdrd7b, thoc2, toe1, trim71, trmt10a, trmt10b, trmt10c,
trmt11, tyw5, unk, upf3b, utp23, utp25, xpot, yars1, yrdc, zar1, zc3h11a, zc3h12aa, zc3h12ab, zc3h12b, zc3h14, zc3h7ba, zc3h7bb, zfp36l1a, zfp36l2, zfr, zfr2, zgc:114130, zgc:162730, znf346
